# regulation of cell growth by extracellular stimulus

Organism: Sus scrofa
Source: Gene Ontology annotations
Aspect: biological process
Evidence codes: IEA electronic annotation

Any process in which external signals modulate the frequency, rate or extent of cell growth, the irreversible increase in size of a cell over time.

Genes annotated directly (1):
- KIF26A (kinesin family member 26A): involved in, IEA

Identifier: GO:0001560
Synonyms: interpretation of external signals that regulate cell growth; regulation of cell growth by detection of exogenous stimulus; regulation of cell growth by sensing of exogenous stimulus; regulation of growth by exogenous signal; regulation of growth by exogenous stimuli; regulation of growth by exogenous stimulus
Parent terms: is a regulation of cell growth; part of cellular response to stimulus
